# DIF-3

Organism: Homo sapiens
Source: Probes & Drugs

Targets (4):
- KMT2A (lysine methyltransferase 2A): biochemical pActivity 5.0
- MEN1 (menin 1): biochemical pActivity 5.0
- PAK1 (p21 (RAC1) activated kinase 1): biochemical pActivity 5.6
- RORC (RAR related orphan receptor C): biochemical pActivity 4.45
